outer dynein arm docking complex
Bos taurus, Gene Ontology annotations

A complex which stabilizes the binding of and correctly positions the outer dynein arm complex along an A-tubule of the flagellar axoneme outer doublet microtubules.

Identifier: GO:0120228
Parent terms: is a protein-containing complex; part of axoneme
Aspect: cellular component
Evidence codes: IDA direct assay; IEA electronic annotation; ISS sequence or structural similarity

Genes annotated directly (5):
- CLXN (calaxin): part of, ISS PMID:34715025
- ODAD1 (outer dynein arm docking complex subunit 1): part of, IDA PMID:34715025
- ODAD2 (outer dynein arm docking complex subunit 2): part of, ISS PMID:34715025
- ODAD3 (outer dynein arm docking complex subunit 3): part of, IDA PMID:34715025; ISS PMID:34715025
- ODAD4 (outer dynein arm docking complex subunit 4): part of, IEA; ISS PMID:34715025
